MP_INCREASED_FEMUR_COMPACT_BONE_THICKNESS
Mus musculus, MSigDB 2026.2.Mm, Mammalian Phenotype Ontology

increased width of the superficial layer of compact bone at the midpoint of the femur

Exact source: MP:0013623

Members (8):
Ager, Ezh2, Gja1, Lrp4, Mir188, Notum, Rab33b, Spon1
